# POFUT1

Organism: Homo sapiens
Source: Harmonizome dataset Pathway Commons Protein-Protein Interactions
Set type: interacting protein
Association: protein-protein associations from low-throughput or high-throughput protein-protein interaction data
Measurement: association by data aggregation

protein O-fucosyltransferase 1. This gene encodes a member of the glycosyltransferase O-Fuc family. This enzyme adds O-fucose through an O-glycosidic linkage to conserved serine or threonine residues in the epidermal growth factor-like repeats of a number of cell surface and secreted proteins. O-fucose glycans are involved in ligand-induced receptor signaling. Alternative splicing of this gene results in two transcript variants encoding different isoforms. [provided by RefSeq, Jul 2008] (NCBI Entrez Gene Database, 23509)

Genes (109):
HNRNPDL, SSBP1, SYNCRIP, ELAVL1, NOTCH4, BTF3, TKT, AIFM1, PGK1, EIF4A1, JAG1, PRDX6, HSP90AA1, CCT5, PDIA6, YWHAZ, PEF1, CALM1, SLC25A6, TXNDC5, PKM, PLOD1, DLL1, YWHAB, VAT1,
RPN2, MSN, LGALS3BP, SUMF2, PTGES2, NOTCH1, MSI2, VPS35, HNRNPA2B1, TOR1B, LDHB, HSD17B10, UBC, HNRNPC, CFL1, HYOU1, RAB11B, ERO1A, HSP90B1, CTSD, NOTCH2, ENO1, YWHAE, CMBL, ILF2,
HNRNPD, S100A4, PSMB3, PPIA, SOD2, HSPA1B, NONO, AKT2, HSPA9, HNRNPA1, CPS1, HNRNPAB, HEXA, ANXA5, ALDOA, P3H1, TXNDC12, HSPA1L, PRKCSH, TOR1A, HNRNPR, FKBP10, HIBCH, FBXO6, PDIA4,
PRDX4, PARP1, GANAB, HNRNPH3, P4HB, EEF1B2, CLU, MATR3, NAXE, NOTCH3, PRDX3, H2AX, NNT, TRAP1, PABPC1, ALYREF, ABHD10, CALR, TAGLN2, P4HA2, RPLP2, RMDN1, NACA, ANXA2, GLB1,
EIF2S2, ERP29, RPS10, PCBP2, LMNA, NEDD8, H4C6, PSMB4, PDCD6

Link: http://www.ncbi.nlm.nih.gov/gene/23509
